Pyruvate dehydrogenase deficiency
Homo sapiens, Enrichr library Rare Diseases AutoRIF Gene Lists

Set type: genes associated with a disease
Resource: https://amp.pharm.mssm.edu/geneshot/

Genes (121):
ABO, ACADVL, ACAT1, ACE, ADA, APOB, APOE, APP, ARC, BAX, BOLA3, BRAF, C3, C5, C6, CA2, CASP3, CCR2, CCR5, CD36, CRAT, CRP, DLAT, DLD, DLST,
E4F1, ECHS1, EGF, FAS, FASN, FH, FIS1, FOXO3, FRY, G6PC1, G6PD, GAPDH, GK, GLDC, GLRX5, GPD1, GPD2, GPI, GRHPR, HADHA, HBB, HFE, HIBCH, HIF1A, HP,
IBA57, IDH1, INHA, INS, KIT, LDHA, LDHB, LDHD, LIAS, LIPT1, LIPT2, MAG, MCU, ME2, MPC1, MTOR, MYC, NDUFS4, NDUFV1, NES, NFU1, OTC, PAH, PDC, PDHA1,
PDHA2, PDHB, PDHX, PDK1, PDK2, PDK3, PDK4, PDP1, PDP2, PDX1, PGC, PI3, PKD2, PKLR, PPARGC1A, PRKCD, PRKN, PTEN, PTS, RHO, SGK3, SIRT1, SLC19A2, SLC19A3, SLC25A1,
SLC25A13, SLC2A1, SLC2A3, SOD1, SOD2, SP1, SREBF1, STAT3, STK11, SURF1, TAT, TERT, TFAM, TG, TLR4, TNF, TP53, TPK1, TXNIP, TYR, VDR
